Set: Type 1 plasminogen deficiency
Species: Homo sapiens
Database: Enrichr library Rare Diseases AutoRIF Gene Lists
Set type: genes associated with a disease
Resource: https://amp.pharm.mssm.edu/geneshot/

Genes (121):
- ACE (angiotensin I converting enzyme)
- ADAMTS13 (ADAM metallopeptidase with thrombospondin type 1 motif 13)
- ADIPOQ (adiponectin, C1Q and collagen domain containing)
- ADM (adrenomedullin)
- AHR (aryl hydrocarbon receptor)
- ANG (angiogenin)
- ANXA2 (annexin A2)
- APC (APC regulator of Wnt signaling pathway)
- APOE (apolipoprotein E)
- ARNT (aryl hydrocarbon receptor nuclear translocator)
- BAD (BCL2 associated agonist of cell death)
- BAX (BCL2 associated X, apoptosis regulator)
- BCL2L11 (BCL2 like 11)
- BDNF (brain derived neurotrophic factor)
- BMP6 (bone morphogenetic protein 6)
- C3 (complement C3)
- C4B (complement C4B (Chido/Rodgers blood group))
- CA2 (carbonic anhydrase 2)
- CASP3 (caspase 3)
- CCL2 (C-C motif chemokine ligand 2)
- CCN2 (cellular communication network factor 2)
- CCR2 (C-C motif chemokine receptor 2)
- CD14 (CD14 molecule)
- CD34 (CD34 molecule)
- CD36 (CD36 molecule (CD36 blood group))
- CD4 (CD4 molecule)
- CD55 (CD55 molecule (Cromer blood group))
- CD59 (CD59 molecule (CD59 blood group))
- CD68 (CD68 molecule)
- CDKN1A (cyclin dependent kinase inhibitor 1A)
- CEBPA (CCAAT enhancer binding protein alpha)
- CRP (C-reactive protein)
- CSF3R (colony stimulating factor 3 receptor)
- CXCL12 (C-X-C motif chemokine ligand 12)
- CXCL2 (C-X-C motif chemokine ligand 2)
- CXCR4 (C-X-C motif chemokine receptor 4)
- DMD (dystrophin)
- EBP (EBP cholestenol delta-isomerase)
- EGF (epidermal growth factor)
- EGFR (epidermal growth factor receptor)
- EGR1 (early growth response 1)
- F12 (coagulation factor XII)
- FAS (Fas cell surface death receptor)
- FGF2 (fibroblast growth factor 2)
- FGR (FGR proto-oncogene, Src family tyrosine kinase)
- FOS (Fos proto-oncogene, AP-1 transcription factor subunit)
- FOSL2 (FOS like 2, AP-1 transcription factor subunit)
- GAPDH (glyceraldehyde-3-phosphate dehydrogenase)
- GFAP (glial fibrillary acidic protein)
- GPI (glucose-6-phosphate isomerase)
- HBA1 (hemoglobin subunit alpha 1)
- HGF (hepatocyte growth factor)
- HIF1A (hypoxia inducible factor 1 subunit alpha)
- HMOX1 (heme oxygenase 1)
- HP (haptoglobin)
- ICAM1 (intercellular adhesion molecule 1)
- IL10 (interleukin 10)
- IL21R (interleukin 21 receptor)
- IL6 (interleukin 6)
- IRS1 (insulin receptor substrate 1)
- JUNB (JunB proto-oncogene, AP-1 transcription factor subunit)
- KIT (KIT proto-oncogene, receptor tyrosine kinase)
- KY (kyphoscoliosis peptidase)
- LDLR (low density lipoprotein receptor)
- LPL (lipoprotein lipase)
- LRP1 (LDL receptor related protein 1)
- MAL (mal, T cell differentiation protein (MAL blood group))
- MIP (major intrinsic protein of lens fiber)
- MMP13 (matrix metallopeptidase 13)
- MMP2 (matrix metallopeptidase 2)
- MMP3 (matrix metallopeptidase 3)
- MMP9 (matrix metallopeptidase 9)
- MPO (myeloperoxidase)
- MRC2 (mannose receptor C-type 2)
- MTHFR (methylenetetrahydrofolate reductase)
- NFIC (nuclear factor I C)
- NOS2 (nitric oxide synthase 2)
- NOS3 (nitric oxide synthase 3)
- PCNA (proliferating cell nuclear antigen)
- PDGFB (platelet derived growth factor subunit B)
- PI3 (peptidase inhibitor 3)
- PLAUR (plasminogen activator, urokinase receptor)
- PLG (plasminogen)
- POLL (DNA polymerase lambda)
- PTEN (phosphatase and tensin homolog)
- PTGS2 (prostaglandin-endoperoxide synthase 2)
- RAG2 (recombination activating 2)
- RELA (RELA proto-oncogene, NF-kB subunit)
- REN (renin)
- RHO (rhodopsin)
- RUNX2 (RUNX family transcription factor 2)
- SERPINB2 (serpin family B member 2)
- SERPINE1 (serpin family E member 1)
- SERPINE2 (serpin family E member 2)
- SERPING1 (serpin family G member 1)
- SIRT1 (sirtuin 1)
- SLURP1 (secreted LY6/PLAUR domain containing 1)
- SMAD1 (SMAD family member 1)
- SMAD2 (SMAD family member 2)
- SMAD3 (SMAD family member 3)
- SMAD7 (SMAD family member 7)
- SNAI2 (snail family transcriptional repressor 2)
- SPP1 (secreted phosphoprotein 1)
- SRC (SRC proto-oncogene, non-receptor tyrosine kinase)
- SREBF1 (sterol regulatory element binding transcription factor 1)
- STAT1 (signal transducer and activator of transcription 1)
- STAT3 (signal transducer and activator of transcription 3)
- STAT4 (signal transducer and activator of transcription 4)
- TAT (tyrosine aminotransferase)
- TF (transferrin)
- TFPI (tissue factor pathway inhibitor)
- TG (thyroglobulin)
- TGFB1 (transforming growth factor beta 1)
- THBS1 (thrombospondin 1)
- TIMP1 (TIMP metallopeptidase inhibitor 1)
- TLR4 (toll like receptor 4)
- TNF (tumor necrosis factor)
- TTPA (alpha tocopherol transfer protein)
- VIM (vimentin)
- VTN (vitronectin)
- VWF (von Willebrand factor)
